Kinase: CDK14 (cyclin dependent kinase 14)
Organism: Homo sapiens
Source: KEA3, mentha library
Content: binding partners from mentha

Interacting proteins (24):
CAMK1 CCND3 CCNY CDK14 CDK17 CDK5 CDKL2 CDKN1A CILK1 DDX5 ELL3 FGR GDE1 HSP90AA1 HSP90AB1 IGHA2 RB1 RBM14 SEPTIN8 TOP1 YWHAB YWHAE YWHAH YWHAQ
